Organism: Drosophila melanogaster
Source: Alliance of Genome Resources disease annotations
Evidence codes: IEA electronic annotation

Associated genes (1):
- Vhl (von Hippel-Lindau): implicated via orthology, IEA based on VHL (Hsa), Vhl (Mmu), vhl (Dre)

Disease: familial erythrocytosis 2
A primary polycythemia that has material basis in homozygous or compound heterozygous mutation in the VHL gene (608537) on chromosome 3p25.
Identifier: DOID:0060474
Synonyms: autosomal recessive benign erythrocytosis; Chuvash erythromatosis; Chuvash polycythemia; Chuvash type polycythemia; ECYT2; familial erythrocytosis 2, autosomal recessive
Parent terms: is a autosomal recessive disease; is a primary polycythemia
